Disease: ARC syndrome
Species: Mus musculus
Database: Rat Genome Database disease ontology annotations
Description: A syndrome that is characterized by congenital joint contractures, renal tubular dysfunction, cholestasis, severe failure to thrive, ichthyosis and a defect in platelet alpha-granule biogenesis and that has material basis in homozygous or compound heterozygous mutation in the VPS33B gene or homozygous or compound heterozygous mutation in the VIPAR gene on chromosome 14q24.3.
Identifier: DOID:0050763
Synonyms: ARCS; arthrogryposis multiplex congenita, renal dysfunction, and cholestasis; arthrogryposis, renal dysfunction, and cholestasis; Arthrogryposis, renal dysfunction and cholestasis (ARC) syndrome; ARTHROGRYPOSIS, RENAL DYSFUNCTION, AND CHOLESTASIS SYNDROME; arthrogryposis-renal dysfunction-cholestasis
Parent terms: is a autosomal recessive disease; is a arthrogryposis multiplex congenita; is a kidney failure; is a cholestasis; is a syndrome
Child terms with annotated genes: arthrogryposis, renal dysfunction, and cholestasis 1 (2); arthrogryposis, renal dysfunction, and cholestasis 2 (1)
Evidence codes: IAGP association of genotype and phenotype; ISO sequence orthology

Genes annotated directly (2):
- Vipas39 (VPS33B interacting protein, apical-basolateral polarity regulator, spe-39 homolog): IAGP from MouseDO; ISO from CTD PMID:20190753; ISO from ClinVar PMID:20190753
- Vps33b (vacuolar protein sorting 33B): IAGP from MouseDO; ISO from CTD

Further genes annotated to more specific terms (1):
Fbn1
